Organism: Mus musculus
Source: DoRothEA
Confidence scale: A (highest, curated) to E (lowest, predicted from motifs or co-expression)

Confidence C, negative mode of regulation (2):
Myc, Pcna

Confidence C, positive mode of regulation (36):
Adgrg1 Armc9 Baiap3 Btbd3 Camk2a Cbx8 Cep112 Cfap20 Col1a2 Crip2 Dis3l2 Dse Ehd1 Fbrs Fgf1 Fhad1 Gpr137 Ip6k2 Iqch Itfg2 Ly6g5c Mapre2 Mzf1 Pde4a Psmb7
Rfx2 Riiad1 Spata2 Stk32c Swsap1 Syngap1 Trit1 Trp53bp1 Vrk3 Zdhhc1 Zfp398

Transcription factor: Rfx1 (regulatory factor X, 1 (influences HLA class II expression))
